# interleukin-1 binding (GO:0019966)

Organism: Homo sapiens
Source: miEAA, GO Annotations indirect mature

microRNAs (49):
hsa-miR-100-3p, hsa-miR-122-5p, hsa-miR-124-3p, hsa-miR-125a-5p, hsa-miR-128-3p, hsa-miR-147a, hsa-miR-151a-5p, hsa-miR-155-5p, hsa-miR-181d-3p, hsa-miR-192-5p, hsa-miR-197-3p, hsa-miR-215-5p, hsa-miR-223-3p, hsa-miR-26b-5p, hsa-miR-299-5p, hsa-miR-3161, hsa-miR-329-3p, hsa-miR-331-3p, hsa-miR-335-5p, hsa-miR-362-3p, hsa-miR-3679-3p, hsa-miR-3911, hsa-miR-3941, hsa-miR-3978, hsa-miR-4279,
hsa-miR-4307, hsa-miR-4446-5p, hsa-miR-4493, hsa-miR-4635, hsa-miR-4701-5p, hsa-miR-5197-5p, hsa-miR-539-5p, hsa-miR-574-5p, hsa-miR-588, hsa-miR-599, hsa-miR-603, hsa-miR-605-3p, hsa-miR-6126, hsa-miR-6134, hsa-miR-644a, hsa-miR-663b, hsa-miR-6768-5p, hsa-miR-6840-5p, hsa-miR-6864-5p, hsa-miR-6867-5p, hsa-miR-7108-5p, hsa-miR-8083, hsa-miR-8485, hsa-miR-98-5p
